Organism: Mus musculus
Source: Gene Ontology annotations
Aspect: molecular function
Evidence codes: IEA electronic annotation; ISO sequence orthology; ISS sequence or structural similarity

Genes annotated directly (3):
- Osbpl5 (oxysterol binding protein-like 5): enables, ISS; IEA
- Osbpl8 (oxysterol binding protein-like 8): enables, ISS; IEA
- Prelid3b (PRELI domain containing 3B): enables, IEA; ISO

Further genes annotated to more specific terms (4):
- Osbpl10 (oxysterol binding protein-like 10)
- Osbpl11 (oxysterol binding protein-like 11)
- Osbpl6 (oxysterol binding protein-like 6)
- Osbpl9 (oxysterol binding protein-like 9)

GO term: phosphatidylserine transfer activity
Removes phosphatidylserine from the outer leaflet of a donor membrane, transports it through the aqueous phase while protected in a hydrophobic pocket, and brings it to the outer leaflet of an acceptor membrane.
Identifier: GO:0140343
Parent terms: is a phospholipid transfer activity
Child terms with annotated genes: phosphatidylserine-phosphatidylinositol-4-phosphate exchange activity (6)
